Organism: Mus musculus
Source: Enrichr library Allen Brain Atlas
Set type: genes expressed above or below the brain average in a brain structure
Resource: http://www.brain-map.org/

Up-regulated or higher (301):
Cops7b, Orai2, Adarb2, SAA2-SAA4, Tnfaip8l3, Ggps1, Nup35, Egfl7, Ugt2a1, Or2ag1, Thbs3, Gata3, Prkcd, Tiam1, Slitrk6, Zp3, Phactr4, Fbxl21, Osbpl5, Unc5c, Myom1, Pdp1, Syce2, Septin10, Ccdc85a,
Actl9, Adarb1, Ptger3, Rpl18a, Rrp9, Adgra1, Xylt2, Slc50a1, Rab37, Ifit2, Tprg1, Plekhg1, Apol6, Borcs5, Acsm5, Tbc1d22a, Sipa1l3, Ttc19, Sfmbt2, Serpinb2, Rasl11a, Ntng1, Tomm6, Nectin3, Dsp,
Clvs2, Or52b4, Ggt7, Eml3, Ern2, Fyco1, Arhgef26, Cyp7b1, Slc35e4, Gpr12, Ccdc136, Telo2, Btbd9, Rasl10a, Fam110b, Lemd2, Gdpd5, Irag1, Slc4a7, Ankrd34c, Cpsf6, Rhbg, Ift57, Mmgt1, Tafa4,
Osmr, Kcnc2, Galnt17, Pkdrej, Agfg1, Pkp2, Grin2d, Pgm5, Tspan9, Kitl, Rell1, Socs6, Pabpc1, Slc44a5, Psmd6, Ybey, Zbtb20, Dio2, Slc29a1, Crls1, Lat, Chdh, Nek1, Trps1, Opn3,
Nme4, St7, Dhx33, Avpi1, Palld, Usp26, Rgs16, Haus6, Chst2, Ghdc, Ero1b, Lats2, Cpa3, Tab2, Crybb3, Tmem61, Ap3d1, Raver2, Nt5dc3, Lrrn2, Ramp3, Megf9, LHFP, Ptpn3, Mical2,
Slamf6, Cdh9, Tcf7l2, Gale, Med12, Vwa3b, Slc15a1, Reep2, Or4k2, Zfp804a, Pcdha2, Sptlc2, Mindy3, C19ORF52, Casz1, Pnpla1, Arl1, Ptpn4, Ctnnd1, Wdr38, Ak4, Pabpc5, Mmd2, Fen1, Ppp1r27,
Tnnt1, Epha7, Ppard, Tanc1, Tdo2, Hdac1, Adamts19, Or6s1, Prdm6, Slc25a41, Kif26b, Klhl25, Adgrf5, Tra2b, St14, Fmn1, Lrtm2, Grid2ip, Egr4, Krt12, Rev1, Echdc2, Pakap, Nfkbil1, Gip,
Nlrp4e, Usp36, Rora, Camk1d, Myo1b, Cacna1c, Zcchc7, KIAA1804, Cel, Inpp4b, Baz1b, Zfp507, Shisa6, Mri1, Sult1b1, Sash1, Cxcl5, C1ORF123, Vangl1, Shisal1, Acot4, Cd93, Ppp4r4, Trim26, Thnsl1,
Fem1c, Slc39a6, Vipr2, Cpne4, Lef1, SLCO1B3, Il1r1, Sema6a, Il20rb, Ttf2, Shisa9, Gabrd, Sh3bp5, CYP2C9, Fam20c, Dcc, Rasgrp4, Mrps28, Dlst, Dcakd, Prox1, Syt9, Lrrtm1, Ogfrl1, Irf2,
Bok, Nup37, Krt8, Unc13c, Zmat4, Bnipl, Krt27, Amn, Il13ra2, Or4q3, Tdrd5, Nr4a3, Phex, Adamts15, Bcl7c, Samd5, Abhd12b, Chml, Clmn, Pard3b, Ptchd3, Npy2r, Cit, Cnksr3, Npas4,
Plk5, Tle1, Sh3gl1, Thpo, Srgap1, Grxcr1, Ugt1a1, Gbp6, Tspan14, Rgs8, Mtmr12, Gjc1, Pou4f3, Surf6, Siral2, Tnfrsf25, Fyn, Sema5a, Uhrf2, Irf6, Lmo7, Cyb5r4, Ckap4, Far2, Vps72,
F2r, Crlf1, Ndc80, Gabra4, Plcb4, Gpc4, Zfand2b, Sh3d19, Kctd6, Atm, Il18r1, Gabra5, Edaradd, KIAA2022, Gjb3, Rsrc1, Amotl1, Crispld1, Arsb, Gpc1, Mef2a, Eif5a, Btc, Ppp2r5d, Grm1,
Ccbe1

Down-regulated or lower (300):
Vamp5, Dnmt3a, Cdh18, Usp21, Fbxl4, Pla2g6, Cdc50b, Akr1d1, Hibch, Cnr1, Hoxc6, Isg15, Ghrl, Arl6, Sox5, Mab21l1, Nme2, Mospd3, Zfand2a, Elmod2, Rubcnl, Bex3, Mmp7, Vat1l, Ubqln2,
Gys1, Wdpcp, Fcf1, Slc61a1, Blvra, Vdr, Arhgef15, Catsper3, Srbd1, Chsy3, Pyy, Pigf, Ttk, Asb15, Bmp10, Klhl14, Fam78b, E2f3, Rragc, Deptor, Zfp879, Cdk2ap1, TNFRSF10A, Slc7a5, Slc19a2,
Adgrl2, Phox2a, Gimap4, Gabra3, Dach2, Gtse1, Itga2b, Phb1, Col2a1, Alkbh3, Brca2, Cmtm4, Plg, Tfpi, Klk14, Cpne3, Leo1, Ceacam19, Lsm10, Camsap3, Uso1, Fbln2, Sh3pxd2a, Itga10, Sv2c,
Whrn, Isg20, Emilin3, Jund, Radil, Slpi, Got1l1, Vegfb, Ebi3, Rgs10, Cdk15, Cd274, Cryba2, Mapk12, Acp6, Bean1, Bpifb1, Yes1, Tbc1d23, Mospd1, Irf8, Utrn, Rnaseh1, Sync, Gpr85,
Drc3, Htatip2, Ndufb4, Itga2, Grem1, Txndc17, Penk, Bpi, Stk40, Avpr1a, Scpep1, Dmtf1, Rfc3, Igf1, Plk3, Apoc2, Cdkn1a, Asb4, Bbs5, Prmt3, Myo10, Pilrb1, Hoxb6, Pmepa1, Snapc1,
Ttc9c, Rabif, Fggy, Insyn2a, Gpx5, Pcdh18, Rhbdl3, Selp, Zmpste24, Specc1l, Abhd11, Ghrh, P2ry14, Lin9, Hoxb1, Dand5, Mest, Gfi1, Med18, Nkg7, Birc5, C20ORF96, Adora3, Cdk18, Elf3,
Patz1, Spcs2, Adhfe1, Flt1, Tmem231, Tmed4, Fig4, Lrrc27, Mrps23, Rida, Trim66, Gatad1, Cd180, Rpap1, Mettl14, Hpcal1, Yars2, Brd8, Tlx2, Ppih, Crybg2, Ppl, LOC101929469, Depdc7, Itfg2,
Smpdl3a, Gkap1, Sh2d1b1, Maob, Dio1, Atg7, Gc, Nt5dc1, Thtpa, ZNF395, Golga5, Brca1, Omg, Syt4, Ccdc86, Bsdc1, C22ORF23, Grhl2, Rps6ka6, Drc2, Nrg4, Nynrin, Rax, Kcnt1, Rhoq,
Tyw3, Tnfrsf14, Tmed3, Cxcl3, Ift27, ERVFRD-1, Plekha3, RNASET2, Samsn1, Tmem207, Capza3, Nudcd2, Dmbx1, Lars2, Tnpo1, Tbx3, Flrt1, Pcdhb14, Chaf1b, Scnn1g, Scamp3, Samd11, Apc2, Ccdc83, Ccnh,
Srgap3, Myot, Lin28b, C11ORF73, Mvk, Grm8, Etfdh, Pld2, Irgc, Kcnip1, Slc26a8, Minar1, Cntn5, Edem1, Ubl5, Fosl1, C2ORF42, Ankfn1, Mrpl19, Cpxm1, Cyb561d2, Gch1, Tshz2, Npr3, Jam2,
Xirp2, Ralb, Mlana, Ptger1, Gprc5b, Olfm2, Tsc22d1, Chrna2, Ppp2r2b, Nfkb2, Gucy1a1, Riox2, Adam28, Klkb1, Usp50, Ghr, Hck, Cul4b, Zfp503, Mrpl12, Arnt2, Kctd8, Nmb, Tyms, Ankrd34b,
Nme5, Ddit4l, Nodal, Clec5a, Drc10, Mcm3ap, Mrps6, Capsl, Tmem132d, Corin, Galntl6, Abcc12, Ulk3, Galnt1, Etaa1, C17ORF74, Fut4, Xkr6, Tcirg1, Dennd2c, Agtrap, Top2b, Nanos3, Hspa13, C15ORF27

Gene list: Geniculate group, dorsal thalamus
